Signaling by NOTCH2
Rattus norvegicus, Reactome, Enrichment Map gene sets

Identifier: R-RNO-1980145.1
Note: members projected from human orthologs

Genes (4):
- Dll1 (delta like canonical Notch ligand 1)
- Dll4 (delta like canonical Notch ligand 4)
- Jag1 (jagged canonical Notch ligand 1)
- Jag2 (jagged canonical Notch ligand 2)
